# ZNF169 (zinc finger protein 169)

Organism: Homo sapiens
Source: ChEA3 tissue library, lung
Content: genes co-expressed with the factor in samples of this tissue

Co-expressed genes (300):
CFAP92 OPRD1 RP11-307A17.2 NANOG CA5A ANKLE1 FAM221A MTO1 KIR3DX1 C2orf81 ZKSCAN3 NOS2P3 RP11-308D16.2 RAD51D ZBTB8B ZNF519 RP11-74M13.4 PKD1L2 GYG2P1 ZNF506 HINFP EYS TPH2 ZNF527 MCF2L2
ZNF445 PDE6A ALG11 RPS6KA5 ZNF793 SERPINA10 C4orf36 A1BG CYSLTR1 PCDHA4 ABRAXAS1 SPC25 HELB NIBAN3 XKR9 CATSPER2 CYB5R5 KCNB1 METTL21A CRYBB2P1 MYO15A CCDC122 MGAT4C MTRFR C15orf40
ASB3 ZNF665 ZNF716 HERC2P5 ZNF470 C12orf60 HERC2P8 LRRTM4 ABHD12B RP11-153M7.3 SCART1 KLHL33 L2HGDH RP11-10O17.1 DPY19L2P2 GRIN2B GSG1 SLC35E3 LRRC57 ZNF788P TBC1D32 RGMA MED9 FAM47E RNFT2
RDH16 ZNF670-ZNF695 CTC-281F24.3 RP5-1000K24.2 OPHN1 KIF6 SHC4 CDH8 HTN1 CHRNA7 GADL1 TCAF2 ZNF225 MYOM3 GLIPR1L2 AC008132.13 NXNL2 CCDC30 TRIM73 LINC02898 ZNF713 DMC1 LDHAL6CP TSLIG3C ACOT11
TMEM212 ZNF383 AC008072.1 SLCO1A2 INO80C CYB5R4 RP11-402K9.1 MYLK3 CCDC125 AL023806.1 OR4A14P ANKRD20A3P RP11-192H23.4 ATP9B IGFL4 RP1-76C18.1 MROH7 ACSM2A GALR1 WTIP POTEC LPO EFCAB3 SPP2 WDPCP
EFCAB6 RP1L1 UNC80 SULT1B1 CFAP97D1 AC156455.2 AC004813.1 BBS5 C4BPB TMEM182 RP11-111M22.2 UTS2B CEP43 TCF23 PARP15 FAM153B CHST12 PLEKHD1 REDIC1 GTF2IP13 GABPB2 MAB21L3 ZNF766 RP11-15J10.8 GNRHR2
PGM5P2 ZNF556 DHODH NPFFR1 TTC7B CT476828.20 CFAP69 LRTM3 ZNF549 DUX4L26 CES3 ZC3H11D TMEM45A ORC4 SNX29P2 ZNF385C IGHVII-30-43 HLA-L GUSBP3 TOGARAM2 TRPM3 ZSCAN30 CECR7 ZNF585B CFAP54
ZNF471 FTO CHP2 KPNA5 ZNF562 EPPIN FBXO24 RP11-749H20.3 AC008565.1 ZNF891 DMAC2L CCDC90B ZNF850 CATSPERG FAM228B ADAMTSL3 RP11-526A4.1 ASPA TYRO3 HTRA4 SLC22A25 ATP10B CTD-2554C21.2 ADCY2 BLOC1S6
LPAL2 CCDC144A CCDC169 GPALPP1 REXO1L1P MORC4 TECRL NFX1 ANKRD20A8P ZNF785 SFXN2 ACSF3 C2CD3 PACRGL TCTN1 CYP46A1 FSIP2 OPRM1 ORC6 TSSC2 FAM241A KIAA2012 SRD5A1 RILPL1 AP002962.1
SLC38A9 RASEF ZNF493 RPS6KL1 XKR4 ZNF37BP SPATA6L RILPL2 PATE4 TBC1D8B ERVW-1 ANKRD30BP2 DYNAP PDE12 GABRG3 NEGR1 AC073333.1 PPP5D1P EPB41L4A MIPOL1 TCP10L3 LCLAT1 TBC1D29P KIAA1328 CYP3A5
CT476828.21 CT476828.5 SLC13A5 TBCK STRC LINC02210 FOXD4L5 RP11-536C10.3 KATNAL2 PGBD2 HERC2P4 ABCC9 TPTE2P2 ZDHHC15 DNM1P46 ZNF7 MYORG SKINT1L MAPKAPK5 FGF13 AC009299.4 NOS1 CLN5 C2orf92 TEX9
RP11-484L7.2 SLC14A2 STK33 EFCAB11 DNTTIP2 KCNK6 ASB18 FRK DUX4L19 OPA3 SLC2A5 APOL4 UGT8 FAM135B OR7E94P GRAMD4P7 ZNF844 AKR1B15 INTU CA6 ZNF675 RPL3L TAF8 NQO2 HTN3
